Organism: Homo sapiens
Source: Gene Ontology annotations
Aspect: biological process
Evidence codes: IEA electronic annotation; ISS sequence or structural similarity

Genes annotated directly (2):
- SCN11A (sodium voltage-gated channel alpha subunit 11): involved in, IEA
- ADAM11 (ADAM metallopeptidase domain 11): involved in, ISS

GO term: behavioral response to acetic acid induced pain
Any process that results in a change in the behaviour of an organism as a result of an acetic acid pain stimulus.
Identifier: GO:0061367
Parent terms: is a behavioral response to chemical pain
